# OSR2 (odd-skipped related transciption factor 2)

Organism: Homo sapiens
Source: ChEA3 tissue library, skin
Content: genes co-expressed with the factor in samples of this tissue

Co-expressed genes (300):
MASP1, ADAM33, TBX4, ADGRD1, PDGFRA, FBLN5, LUM, DCN, FKBP9, PKIG, FOXF2, CLIP3, ADM, C1S, C1R, IFITM2, MRGPRF, CEMIP, IL1R1, SELENOM, BAG2, CD99, PCOLCE, RIPOR3, RECK,
VAMP5, TWIST1, DHRS3, BDKRB2, ORAI3, PODN, THY1, PTGIS, C1RL, TMEM98, CPZ, SERPING1, TSHZ1, ENPP2, FAM114A1, CXCL12, F10, CNTNAP1, IGFBP4, NID2, SOD3, FAP, STAT2, SLC2A10, SGCE,
GRIA3, CALHM2, MYLK, ZCCHC24, PRRX2, NFATC4, SECTM1, DDR2, PODNL1, SVEP1, MFAP4, IFITM3, OLFML3, IRAG1, NUMBL, FKBP7, LMCD1, FBLN1, REV3L, LAMA4, MAB21L1, PAMR1, DRAM1, TMTC1, CD248,
TWIST2, ALDH3B1, ALPK2, FTLP3, LBH, S1PR3, GPX4, WNT2, NFASC, OAF, RP11-111F16.2, WI2-1896O14.1, TMEM35B, SHOX2, GLT8D2, VKORC1, ADCY4, VSIR, FGF7, DPYSL2, ADH5, ARID5B, LOXL1, PXK, MXRA8,
C1orf198, COLEC12, BHMT2, CLEC3B, GLIPR2, FTLP2, TBX5, FNIP1, COX7A1, EEF1A1P8, ADRA2A, PALM, PCDH18, LMOD1, BICC1, TNS2, AC018738.2, HSPB2-C11orf52, RAP2B, RPS16P9, PHYH, RAB13, RUNX1T1, ARHGAP1, WNT5A,
CTSA, SSC5D, CCDC92, PDZRN3, PDE4A, SLC1A7, ADGRA2, APOL2, TTC39C, TP53I11, GPX8, INMT, RPL7P47, TGFB1I1, KANK2, ZDHHC8BP, EGFL6, CREB3L1, ACE, EEF1A1P14, EEF1A1P2, DIPK1A, REXO2, CBX6, EEF1GP1,
PRXL2C, SEMA5A, LAYN, EEF1A1P38, IL10RB, SERPINB6, PTH1R, FLT3LG, RP11-288E14.2, RAB3IL1, AHRR, MBL1P, RP11-553P9.1, VSTM4, SIM1, RP11-100N21.1, BDH2, FBLN2, PSG10P, RSPO3, SEC22B, LGALS1, BST1, SNED1, TMEM26,
SYNC, PLPP3, RP11-903H12.5, FTLP5, EFEMP2, RP5-988G15.1, MARCKS, RBPMS, PDE5A, GRK5, PTX3, RPL7P33, PMP22, FBN2, ST6GALNAC6, TRIOBP, SELENBP1, TTC28, CALU, ACVRL1, CAMK2D, TBX15, SEC31A, CTC-543D15.1, LYL1,
EEF1A1P19, PLAC9, FTL, MAP1A, PRKG1, EEF1A1P22, RP11-253E3.1, CTTN, MFAP2, ID2, S100A4, MPV17, NNMT, ACTG1P11, ACTG1P2, RP11-64K7.1, ACKR4, CNP, C1GALT1C1, ANGPTL2, MME, MARCKSL1P2, RP11-439L8.2, FBLN7, RP11-977G19.10,
EEF1A1P28, RP11-490K7.1, HSPB3, CSDC2, C14orf132, PDLIM2, CDC42EP2, ARHGEF25, FKBP1C, RPL3P9, GRIA1, P3H3, RND3, RHOBTB3, OR1H1P, SLIT3, RP11-247I13.3, VGLL3, RP11-302I18.1, LILRA2, VASN, DENND2A, MRPS36P1, RP1-72A23.3, THBS2,
LRTM1, EEF1A1P29, MEIS1, CTD-2073O6.1, SERF2, MRC2, COL1A2, FTH1P12, TCEAL9, SAR1A, EEF1A1P30, PDGFRB, SRP14, NR1I3, FMOD, EMILIN2, RP11-9D8.1, TULP3, ANXA2P1, RPS3AP49, FAM171B, RP11-278L15.6, PRELP, CDH11, THBS1,
RPL3P7, SRPX, NATD1, FTH1P23, RTL8C, RPL21P7, RP11-466F5.6, ARL6IP5, GGTLC4P, ADAMTSL5, WASHC2C, PARP9, RP11-26H16.1, CTD-2063L20.1, AQP6, MMP2, EEF1A1P36, RNASEK-C17orf49, CHN1, NLGN4Y, GSTM3, MAN1C1, CNN2, EEF1A1P34, PPIC
